GO term: microtubule
Species: Candidozyma auris
Database: Gene Ontology annotations
Description: Any of the long, generally straight, hollow tubes of internal diameter 12-15 nm and external diameter 24 nm found in a wide variety of eukaryotic cells; each consists (usually) of 13 protofilaments of polymeric tubulin, staggered in such a manner that the tubulin monomers are arranged in a helical pattern on the microtubular surface, and with the alpha/beta axes of the tubulin subunits parallel to the long axis of the tubule; exist in equilibrium with pool of tubulin monomers and can be rapidly assembled or disassembled in response to physiological stimuli; concerned with force generation, e.g. in the spindle.
Identifier: GO:0005874
Synonyms: microtubuli; microtubulus
Parent terms: is a polymeric cytoskeletal fiber; part of microtubule cytoskeleton
Child terms with annotated genes: spindle microtubule (13); nuclear microtubule (1); cytoplasmic microtubule (8); post-anaphase array microtubule (1); microtubule end (5)
Aspect: cellular component
Evidence codes: IEA electronic annotation

Genes annotated directly: located in, IEA (6):
- B9J08_003220
- B9J08_003245
- B9J08_004499
- CJI97_003295
- CJI97_003320
- CJI97_004953

Further genes annotated to more specific terms (13):
B9J08_000317, B9J08_000621, B9J08_000970, B9J08_000984, B9J08_002403, B9J08_002720, B9J08_003034, B9J08_003387, B9J08_003828, B9J08_004970, B9J08_005136, CJI97_000623, CJI97_002773
